Organism: Canis lupus familiaris
Source: Gene Ontology annotations
Aspect: biological process
Evidence codes: IBA biological aspect of ancestor; IEA electronic annotation

Genes annotated directly (1):
- GNPTAB (N-acetylglucosamine-1-phosphate transferase subunits alpha and beta): involved in, IBA; IEA

GO term: N-glycan processing to lysosome
The modification of high-mannose N-glycans by UDP-N-acetylglucosamine-lysosomal-enzyme N-acetylglucosaminephosphotransferase and the subsequent removal of the N-acetylglucosamine residues yielding mannose-6-P that occurs in the ER-Golgi apparatus to N-glycans destined for the lysosome.
Identifier: GO:0016256
Parent terms: is a N-glycan processing; part of protein targeting to lysosome
